Compound: CHEMBL212299
Species: Homo sapiens
Database: DSigDB
Evidence: kinase inhibitor profiling, Roche panel

Targets (10):
- PRKX (protein kinase cAMP-dependent X-linked catalytic subunit): Ki 6.30957 nM
- CAMK2G (calcium/calmodulin dependent protein kinase II gamma): Ki 3.98107 nM
- CDC7 (cell division cycle 7): Ki 5.01187 nM
- CDK7 (cyclin dependent kinase 7): Ki 3.98107 nM
- RPS6KA3 (ribosomal protein S6 kinase A3): Ki 5.01187 nM
- PRKCD (protein kinase C delta): Ki 3.16228 nM
- CLK2 (CDC like kinase 2): Ki 5.01187 nM
- CDK1 (cyclin dependent kinase 1): Ki 6.30957 nM
- DYRK1A (dual specificity tyrosine phosphorylation regulated kinase 1A): Ki 3.16228 nM
- PRKD3 (protein kinase D3): Ki 6.30957 nM
